PMC9860080-mmc3.xlsx-Temporal DEGs Up-Unnamed 0
Homo sapiens, Enrichr library Rummagene signatures

Study: PMC9860080
Set type: gene sets mined from supplementary tables of open-access papers
Resource: https://rummagene.com/

Labelled up (461):
A2M, AAMDC, ABCA8, ABCC8, ABCC9, ABR, ACE, ACSS1, ACSS2, ADAMTS14, ADCY1, ADPRHL1, ADRB3, AFAP1L1, AFMID, AHNAK, AK1, AKAP1, ALAD, ALAS2, AMIGO1, ANKH, ANKRD40, ANKS1B, ANTXR2,
ANXA7, AQP1, AQP7, AQP7B, AQP7P3, ARAP2, ARG2, ARHGEF37, ARRDC4, ART3, ASAH1, ASB11, ASB15, ASB16, ASB9, ATF7IP2, ATOH8, ATP9A, AZGP1, B2M, BCL2L11, BCL2L2, BCO2, BEAN1, BLVRA,
BMF, BMP7, BRINP3, BTC, C1QL1, C4A, C4B, C4B_2, C7, CACNA1C, CADPS2, CALCOCO1, CAMK2A, CAMK2B, CAMKK1, CARNS1, CASP7, CASQ2, CAV2, CAV3, CAVIN4, CBFA2T3, CBX6, CBX7, CCDC127,
CCDC34, CCDC69, CCDC9B, CD109, CD36, CDHR1, CDK18, CEP68, CERK, CHD5, CHGB, CHMP4B, CHMP4BP1, CHRM2, CIPC, CLIC5, CLIP1, COL23A1, COX17, COX6A2, CREG2, CRTC3, CRYAB, CSGALNACT1, CUTC,
CYB5A, CYS1, DAND5, DAPK2, DBI, DBNDD2, DCAF11, DCUN1D2, DCUN1D3, DDN, DDO, DENND11, DES, DHCR24, DIRAS1, DLL1, DMPK, DMTN, DPYSL5, DUSP26, DYNC1LI1, DYRK3, ECHDC3, EEF2K, EFNB3,
EML1, EML2, ENG, ENO2, ENSA, EPB41, EPB41L4B, ERO1B, EZH1, FABP3, FAM120A, FAM124A, FBXO40, FBXO8, FEZ1, FGF7, FMNL1, FOXJ2, FPGT-TNNI3K, FRRS1L, FRY, FTH1, FUNDC2, FXYD1, FXYD6,
FXYD6P3, FYCO1, G0S2, GABRE, GALNT11, GALNT17, GCOM1, GLP1R, GMPR, GNG7, GPD1, GPR37, GPR39, GPR61, GPX3, GRAMD4, GRB14, GRM1, GSN, HAND2, HECA, HEMK2, HERC1, HHATL, HIF3A,
HOXB4, HRC, HRH2, HS6ST3, HSD11B1, HSD17B8, HSPA1B, IFNGR1, IGIP, IGSF11, IGSF9B, IL20RA, ILRUN, INSIG1, INSYN1, IRF2, IRF4, IRF6, ITGA10, ITM2A, ITSN2, IVD, JAK2, KANK2, KCNIP2,
KCNIP4, KCNK13, KCNQ1, KCNS2, KIAA0319, KIF1C, KLHL3, KLHL38, KREMEN1, L3MBTL4, LAMA2, LDAF1, LDLRAD4, LGALS3, LITAF, LMOD3, LONRF2, LPAR5, LPL, LRRC14B, LRRC2, LRRC75A, LSM14B, LSMEM2, LYNX1,
LYNX1-SLURP2, MAOA, MAOB, MAP3K14, MAP3K5, MB, MBOAT1, MEGF9, MFSD6, MGLL, MLIP, MMAB, MPP1, MPP3, MPZL2, MSRB3, MSS51, MT-ND1, MT-ND5, MT-ND6, MTR, MTUS2, MXI1, MYH14, MYL2,
MYO5B, MYOG, MYOM2, MYOM3, MYOZ1, MYPN, MYZAP, NACA, NACC2, NAV3, NCMAP, NDRG4, NDUFA1, NECTIN1, NEK10, NENF, NEU3, NFE2L1, NIBAN1, NMRK2, NR3C2, NREP, NRTN, NT5DC2, NTAN1,
OAZ2, OLFML2A, OSTN, P2RX1, PACSIN3, PALD1, PARD3B, PCDH20, PCP4L1, PDE1A, PDE1C, PDE4DIP, PDYN, PDZRN3, PEAK1, PEBP4, PER3, PFKM, PGR, PKD1L2, PKIG, PLA2G4C, PLCB2, PLCB4, PLCG2,
PLEKHA2, PLEKHA4, PLEKHA5, PLPP1, PLPP7, PLSCR4, POLR2M, POPDC2, PPARD, PPARGC1B, PPFIA2, PPFIA4, PPFIBP1, PPP1R1A, PPP1R1B, PPP2R2C, PRDM11, PRIMA1, PRKN, PRNP, PRR16, PRUNE2, PSME1, PTDSS1, PTP4A3,
PWWP3B, PXYLP1, RAB5B, RAB9B, RABGAP1L, RAI2, RAPGEFL1, RASD2, RASGEF1B, RASL12, RASSF5, RBFOX1, RCAN2, RD3L, RDH14, REXO2, RGS11, RGS6, RIMKLA, RIMS4, RORA, RPL11, RPL26, RPL26L1, RPL5,
RPS15A, RPS23, RPS24, RPS25, RPS27A, RPS4X, RSU1, RYR3, S100A1, S100A13, S100A14, S100A6, SAMD12, SATB1, SBDS, SCD, SCN2B, SCN4B, SFMBT1, SFRP2, SGCA, SH3BGR, SH3GL2, SH3GLB1, SLC12A7,
SLC15A2, SLC1A4, SLC28A3, SLC29A1, SLC2A4, SLC39A14, SLC41A1, SLC44A5, SLC4A3, SLC6A8, SLCO5A1, SLMAP, SMCO1, SMIM10, SMIM10L2A, SMIM10L2B, SMIM5, SMTN, SNN, SNX22, SORBS1, SORCS2, SPARCL1, SPHKAP, SPIRE1,
SPOCK1, SPTBN4, SPX, ST6GALNAC2, ST6GALNAC6, STARD10, STARD4, STEAP2, SUSD2, SV2B, SYNC, SYNM, TACC2, TANGO2, TBC1D8, TBX20, TCFL5, TEF, TESC, TGFBR2, TGM2, THSD4, TLCD2, TLL2, TMEM164,
TMEM176B, TMEM74, TNMD, TNNI3K, TNNT2, TOM1L2, TOMM40L, TOMM7, TPCN1, TPM1, TPPP, TPRG1L, TPT1, TPT1P8, TRIM63, TSPAN33, TSPOAP1, TTC7B, TTYH2, TUBA4A, TXLNB, TXNIP, UBE2F, UBE2H, UBE2QL1,
UNC13B, VIPR2, WNK1, XIRP2, YPEL1, ZBTB46, ZBTB47, ZBTB7C, ZNF385B, ZNF395, ZRANB1
